Chronic Allograft Nephropathy
Rattus norvegicus, Rat Genome Database disease ontology annotations

Chronic, progressive, and irreversible loss of function in a transplanted kidney. It is a multifactorial process associated with progressive interstitial fibrosis and tubular atrophy.

Identifier: DOID:9002055
Parent terms: is a Chronic Allograft Dysfunction; is a Kidney Reperfusion Injury
Evidence codes: IDA direct assay; IEP expression pattern; ISO sequence orthology

Genes annotated directly (15):
- Pdgfra (platelet derived growth factor receptor alpha): IEP PMID:11889420
- Alb (albumin): disease progression, ISO PMID:24370342
- Mmp3 (matrix metallopeptidase 3): ISO PMID:22845765
- Serpine1 (serpin family E member 1): ISO PMID:16221712 | treatment, ISO PMID:18192922
- Ccn2 (cellular communication network factor 2): disease progression, IEP PMID:19921985
- Mmp7 (matrix metallopeptidase 7): treatment, IDA PMID:18209025
- Cs (citrate synthase): treatment, IDA PMID:20005400
- Aco1 (aconitase 1): IEP PMID:20176611
- Pdgfrb (platelet derived growth factor receptor beta): IEP PMID:11889420
- Plau (plasminogen activator, urokinase): ISO PMID:16387096
- Pparg (peroxisome proliferator-activated receptor gamma): ISO PMID:16221712
- Pdgfa (platelet derived growth factor subunit A): IEP PMID:11889420
- Ccl3 (C-C motif chemokine ligand 3): ISO PMID:17298994
- Pdgfb (platelet derived growth factor subunit B): IEP PMID:11889420; IEP PMID:15785371
- Clu (clusterin): treatment, IEP PMID:22494435
